Gene set: mitotic DNA damage checkpoint (GO:0044773)
Species: Caenorhabditis elegans
Database: WormEnrichr library GO Biological Process AutoRIF Predicted zscore
Set type: genes predicted for the term from their co-expression with genes already linked to it

Genes (200):
act-2, ani-1, aptf-3, ari-1.4, asfl-1, bath-2, brf-1, C08F8.3, C13G5.2, C16C8.12, C16C8.16, C49F5.6, C50B6.3, C50E3.5, ccep-97, cdc-25.1, cfp-1, citk-2, cpb-3, ctf-4, ctnb-1, cyb-2.1, cyb-2.2, cyk-4, D1007.8,
D2030.8, daf-18, deps-1, dna-2, dnsn-1, drsh-1, dsb-2, dscc-1, duo-1, dut-1, efl-1, egc-2, egg-3, ergo-1, eri-1, evl-18, exo-3, F07H5.10, F14D7.2, F14H3.5, F23D12.2, F26A1.1, F26G1.1, F40F8.11, F41G3.6,
F46B6.5, F48A11.4, F52B5.2, F52C6.2, fbxa-206, fem-2, fem-3, fsn-1, gld-3, gldr-2, glh-3, gln-6, glp-1, gon-14, gon-4, gpd-1, H04D03.2, H31G24.3, haps-1, har-2, hcp-4, him-1, him-17, hira-1, hop-1,
hpo-40, hpr-17, hrpk-2, hsr-9, htp-3, icp-1, ifet-1, ima-1, ima-2, ints-7, inx-22, isw-1, jhdm-1, K09E3.7, K12D12.5, klc-1, lex-1, lin-54, lotr-1, mbtr-1, mcm-10, mcm-3, mcm-4, mcm-7, meg-1,
meg-2, meg-4, mei-1, memi-1, memi-2, memi-3, mes-4, mex-5, mex-6, mig-5, mip-1, mip-2, mop-25.3, mre-11, mrg-1, msh-2, msh-6, mut-7, nasp-2, nefr-1, nemp-1, nmy-2, npp-10, npp-14, npp-5,
nyn-2, oops-1, orc-1, orc-4, pash-1, picc-1, pid-3, pie-1, pig-1, plk-1, pold-1, pole-1, pos-1, pph-4.2, psf-3, puf-6, R119.1, rad-51, rae-1, ran-1, rcor-1, rfc-3, rga-3, rif-1.1, rmh-1,
rnp-8, rpb-3, samp-1, scc-1, sep-1, set-24, set-5, sin-3, smc-5, smc-6, sna-2, snpc-1.2, snpc-4, spd-5, spn-4, sqv-5, sumv-1, sun-1, sup-17, syp-5, T05F1.2, T07C4.3, T22D1.5, T24D1.2, tbc-2,
tbp-1, tdpt-1, tim-1, trcs-2, ulp-1, unc-59, usip-1, W03C9.2, W06B4.1, wago-1, wdr-5.3, wee-1.3, xnd-1, Y106G6H.6, Y119C1A.1, Y14H12B.2, Y43E12A.3, Y54G2A.12, ythc-2, ZC53.1, zen-4, zipt-2.4, ztf-1, ztf-8, zwl-1
